# positive regulation of monocyte differentiation

Organism: Bos taurus
Source: Gene Ontology annotations
Aspect: biological process
Evidence codes: IBA biological aspect of ancestor; IEA electronic annotation

Any process that activates or increases the frequency, rate or extent of monocyte differentiation.

Genes annotated directly (1):
- IL34 (interleukin 34): involved in, IBA

Genes annotated directly: involved in, IEA (4):
- CD4 (CD4 molecule)
- CD74 (CD74 molecule)
- CTNNBIP1 (catenin beta interacting protein 1)
- DCSTAMP (dendrocyte expressed seven transmembrane protein)

Identifier: GO:0045657
Synonyms: up regulation of monocyte differentiation; up-regulation of monocyte differentiation; upregulation of monocyte differentiation
Parent terms: is a positive regulation of myeloid leukocyte differentiation; is a regulation of monocyte differentiation
Regulates: positively regulates monocyte differentiation
